Curated Gene Ontology annotations of one organism
Evidence codes: ISS sequence or structural similarity

inositol-3-phosphate synthase activity (molecular function, GO:0004512)
- TUR1 (Inositol-3-phosphate synthase): enables, ISS

nucleus (cellular component, GO:0005634)
- TUR1: located in, ISS

Organism: Spirodela polyrhiza
